Organism: Rattus norvegicus
Source: Rat Genome Database disease ontology annotations
Evidence codes: ISO sequence orthology

Genes annotated directly (1):
- Tek (TEK receptor tyrosine kinase): ISO from ClinVar PMID:19079259

Disease: BOCKENHEIMER SYNDROME
This is a very rare condition characterized by extensive, circumscribed venous malformations (phlebectasias) involving all veins, including the smallest ones, on the arms and legs. It is present at birth (congenital) and is progressive during life. The venous dilatation can be seen beneath the skin on the arms and legs. It may occur on one or both sides.
Identifier: DOID:9000388
Synonyms: genuine diffuse phlebectasia
Parent terms: is a skin disease; is a genetic disease; is a hematopoietic system disease
